Organism: Saccharomyces cerevisiae S288C
Source: Saccharomyces Genome Database phenotype annotations

Genes whose perturbation gives this phenotype (2):
- DDP1 (polyphosphatase DDP1): null, homozygous diploid, low nitrogen (SLAD), elevated levels of the InsP7 isoform 1PP-InsP5 relative to 5PP-InsP1 under conditions of low nitroge PMID:29939992
- SNF1 (AMP-activated serine/threonine-protein kinase catalytic subunit SNF1): null, homozygous diploid, low nitrogen (SLAD), elevated levels of the InsP7 isoform 1PP-InsP5 relative to wt under conditions of low nitrogen avail PMID:29939992

Phenotype: chemical compound accumulation: increased (1-diphospho-1D-myo-inositol 2,3,4,5,6-pentakisphosphate)
Parent terms: is a chemical compound accumulation: increased
